# sphingosine-1-phosphate receptor signaling pathway (GO:0003376)

Organism: Homo sapiens
Source: miEAA, GO Annotations indirect mature

microRNAs (322):
hsa-miR-660-3p, hsa-miR-126-3p, hsa-miR-122-5p, hsa-miR-708-5p, hsa-miR-6787-3p, hsa-miR-4683, hsa-miR-100-5p, hsa-miR-542-3p, hsa-miR-1178-5p, hsa-miR-3622b-5p, hsa-miR-362-3p, hsa-miR-302d-3p, hsa-miR-5692b, hsa-miR-3191-5p, hsa-miR-624-3p, hsa-miR-612, hsa-miR-5572, hsa-miR-340-5p, hsa-miR-3675-3p, hsa-miR-6810-5p, hsa-miR-148b-3p, hsa-miR-3163, hsa-miR-199a-3p, hsa-miR-1180-3p, hsa-miR-374b-5p,
hsa-miR-372-5p, hsa-miR-3689a-5p, hsa-miR-329-3p, hsa-miR-5699-3p, hsa-miR-198, hsa-miR-26b-5p, hsa-miR-378d, hsa-miR-654-3p, hsa-miR-371b-5p, hsa-miR-374a-5p, hsa-miR-652-3p, hsa-miR-548g-3p, hsa-miR-138-5p, hsa-miR-5582-3p, hsa-miR-8077, hsa-miR-4424, hsa-miR-19b-3p, hsa-miR-450a-2-3p, hsa-miR-576-5p, hsa-miR-3187-5p, hsa-miR-3150a-3p, hsa-miR-149-5p, hsa-miR-3927-5p, hsa-miR-4763-3p, hsa-miR-136-5p,
hsa-miR-3681-3p, hsa-miR-6849-3p, hsa-miR-184, hsa-miR-378h, hsa-miR-5193, hsa-miR-409-3p, hsa-miR-183-5p, hsa-miR-205-5p, hsa-miR-6818-5p, hsa-miR-4682, hsa-miR-18a-5p, hsa-miR-3612, hsa-miR-3926, hsa-miR-651-3p, hsa-miR-4295, hsa-miR-3689a-3p, hsa-miR-1236-3p, hsa-miR-6825-5p, hsa-miR-3941, hsa-miR-4793-3p, hsa-miR-125b-1-3p, hsa-miR-3689c, hsa-miR-4260, hsa-miR-885-5p, hsa-miR-6779-5p,
hsa-miR-616-5p, hsa-miR-330-5p, hsa-miR-6809-3p, hsa-miR-6513-3p, hsa-miR-3714, hsa-miR-548a-3p, hsa-miR-302c-3p, hsa-miR-2116-3p, hsa-miR-6845-3p, hsa-miR-192-5p, hsa-miR-518c-5p, hsa-miR-105-5p, hsa-miR-3666, hsa-miR-142-5p, hsa-miR-2115-3p, hsa-miR-4728-5p, hsa-miR-27a-3p, hsa-miR-574-3p, hsa-miR-877-3p, hsa-miR-374c-5p, hsa-miR-3689e, hsa-miR-1207-3p, hsa-miR-34a-5p, hsa-miR-29b-3p, hsa-miR-130b-5p,
hsa-miR-532-3p, hsa-miR-7110-3p, hsa-miR-185-3p, hsa-miR-769-5p, hsa-miR-186-5p, hsa-miR-6883-5p, hsa-miR-6502-3p, hsa-miR-3686, hsa-miR-155-5p, hsa-miR-6888-5p, hsa-miR-6895-3p, hsa-miR-650, hsa-miR-144-3p, hsa-miR-7106-5p, hsa-miR-4519, hsa-miR-6749-3p, hsa-miR-5693, hsa-miR-206, hsa-miR-511-3p, hsa-miR-152-3p, hsa-miR-130b-3p, hsa-miR-130a-3p, hsa-miR-365a-3p, hsa-miR-224-5p, hsa-miR-5580-3p,
hsa-miR-410-3p, hsa-miR-6794-3p, hsa-miR-6124, hsa-miR-188-5p, hsa-miR-4685-5p, hsa-miR-6073, hsa-miR-222-3p, hsa-miR-766-3p, hsa-miR-450a-1-3p, hsa-miR-6503-3p, hsa-miR-143-3p, hsa-miR-335-5p, hsa-miR-4768-3p, hsa-miR-133b, hsa-miR-101-5p, hsa-miR-216a-3p, hsa-miR-25-3p, hsa-miR-6780a-5p, hsa-miR-548c-3p, hsa-miR-4421, hsa-miR-3185, hsa-miR-4789-3p, hsa-miR-183-3p, hsa-miR-548az-3p, hsa-miR-92a-3p,
hsa-miR-194-5p, hsa-miR-300, hsa-miR-378i, hsa-miR-3606-5p, hsa-miR-483-3p, hsa-miR-4713-5p, hsa-miR-3689f, hsa-miR-6792-3p, hsa-miR-320a-3p, hsa-miR-4433a-3p, hsa-miR-496, hsa-miR-6504-3p, hsa-miR-488-3p, hsa-miR-425-3p, hsa-miR-2117, hsa-miR-8485, hsa-miR-1273h-5p, hsa-miR-6512-3p, hsa-miR-451a, hsa-miR-5587-5p, hsa-miR-4789-5p, hsa-miR-146a-5p, hsa-miR-3665, hsa-miR-6817-3p, hsa-miR-10a-5p,
hsa-miR-6720-5p, hsa-miR-190a-3p, hsa-miR-6873-3p, hsa-miR-7703, hsa-miR-378f, hsa-miR-6513-5p, hsa-miR-374a-3p, hsa-miR-16-1-3p, hsa-miR-6788-5p, hsa-miR-1276, hsa-miR-26a-5p, hsa-miR-7-5p, hsa-miR-6763-5p, hsa-miR-6734-3p, hsa-miR-6866-3p, hsa-miR-4757-3p, hsa-miR-30c-1-3p, hsa-miR-548ar-3p, hsa-miR-208b-5p, hsa-miR-548e-3p, hsa-miR-3913-5p, hsa-miR-655-3p, hsa-miR-6857-5p, hsa-miR-4635, hsa-miR-637,
hsa-miR-125a-5p, hsa-miR-185-5p, hsa-miR-326, hsa-miR-204-5p, hsa-miR-4786-5p, hsa-miR-4277, hsa-miR-6732-3p, hsa-miR-3122, hsa-miR-3677-5p, hsa-miR-7150, hsa-miR-30c-5p, hsa-miR-4684-5p, hsa-miR-193b-3p, hsa-miR-4493, hsa-miR-101-3p, hsa-miR-6721-5p, hsa-miR-6860, hsa-miR-302b-3p, hsa-miR-548f-3p, hsa-miR-192-3p, hsa-miR-3177-3p, hsa-miR-6881-3p, hsa-miR-302a-3p, hsa-miR-378b, hsa-miR-6818-3p,
hsa-miR-615-3p, hsa-miR-548s, hsa-miR-665, hsa-miR-7113-5p, hsa-miR-570-3p, hsa-miR-586, hsa-miR-381-3p, hsa-miR-508-5p, hsa-miR-5700, hsa-miR-125b-5p, hsa-miR-339-5p, hsa-miR-6730-3p, hsa-miR-454-3p, hsa-miR-378c, hsa-miR-150-5p, hsa-miR-3190-5p, hsa-miR-371a-5p, hsa-miR-148a-3p, hsa-miR-30c-2-3p, hsa-miR-1285-3p, hsa-miR-4736, hsa-miR-4742-3p, hsa-miR-1277-5p, hsa-miR-301a-3p, hsa-miR-127-3p,
hsa-miR-6837-5p, hsa-miR-128-3p, hsa-miR-3660, hsa-miR-4311, hsa-miR-301b-3p, hsa-miR-365b-3p, hsa-miR-593-3p, hsa-miR-603, hsa-miR-99a-5p, hsa-miR-4753-3p, hsa-miR-3934-5p, hsa-miR-6824-3p, hsa-miR-7977, hsa-miR-582-5p, hsa-miR-4679, hsa-miR-3124-3p, hsa-miR-3175, hsa-miR-382-3p, hsa-miR-22-3p, hsa-miR-5189-5p, hsa-miR-5011-5p, hsa-miR-4638-3p, hsa-miR-369-3p, hsa-miR-625-3p, hsa-miR-378a-3p,
hsa-miR-4691-5p, hsa-miR-6830-5p, hsa-miR-363-3p, hsa-miR-328-3p, hsa-miR-6799-5p, hsa-miR-887-5p, hsa-miR-361-5p, hsa-miR-19a-3p, hsa-miR-583, hsa-miR-149-3p, hsa-miR-30b-3p, hsa-miR-208a-5p, hsa-miR-495-3p, hsa-miR-27a-5p, hsa-miR-6807-5p, hsa-miR-3667-3p, hsa-miR-4720-3p, hsa-miR-661, hsa-miR-6764-3p, hsa-miR-1343-5p, hsa-miR-1207-5p, hsa-miR-4252, hsa-miR-24-3p, hsa-miR-3689b-5p, hsa-miR-422a,
hsa-miR-6785-5p, hsa-miR-1257, hsa-miR-939-5p, hsa-miR-378e, hsa-miR-196b-5p, hsa-miR-10b-5p, hsa-miR-124-3p, hsa-miR-4294, hsa-miR-4767, hsa-miR-5692c, hsa-miR-6089, hsa-miR-4766-5p, hsa-miR-142-3p, hsa-miR-4526, hsa-miR-373-5p, hsa-miR-494-3p, hsa-miR-4689, hsa-miR-6719-3p, hsa-miR-2110, hsa-miR-3613-3p, hsa-miR-939-3p, hsa-miR-3689b-3p
